Organism: Homo sapiens
Source: DoRothEA, low-confidence levels D and E
Confidence scale: A (highest, curated) to E (lowest, predicted from motifs or co-expression)

Confidence E, negative mode of regulation (1):
- PPARG (peroxisome proliferator activated receptor gamma)

Confidence E, positive mode of regulation (137):
- ABL1 (ABL proto-oncogene 1, non-receptor tyrosine kinase)
- ABRA (actin binding Rho activating protein)
- ADAMTS1 (ADAM metallopeptidase with thrombospondin type 1 motif 1)
- ADAMTS4 (ADAM metallopeptidase with thrombospondin type 1 motif 4)
- AKAP12 (A-kinase anchoring protein 12)
- ALKBH4 (alkB homolog 4, lysine demethylase)
- APOLD1 (apolipoprotein L domain containing 1)
- ARC (activity regulated cytoskeleton associated protein)
- AREG (amphiregulin)
- ARID5A (AT-rich interaction domain 5A)
- ARID5B (AT-rich interaction domain 5B)
- ATF3 (activating transcription factor 3)
- ATP1B3 (ATPase Na+/K+ transporting subunit beta 3)
- AVPI1 (arginine vasopressin induced 1)
- B3GNT5 (UDP-GlcNAc:betaGal beta-1,3-N-acetylglucosaminyltransferase 5)
- BDKRB2 (bradykinin receptor B2)
- BHLHE40 (basic helix-loop-helix family member e40)
- C11orf96 (chromosome 11 open reading frame 96)
- C17orf107 (chromosome 17 open reading frame 107)
- CASP9 (caspase 9)
- CBARP (CACN subunit beta associated regulatory protein)
- CCL2 (C-C motif chemokine ligand 2)
- CCNH (cyclin H)
- CD83 (CD83 molecule)
- CDKN1A (cyclin dependent kinase inhibitor 1A)
- CHD1 (chromodomain helicase DNA binding protein 1)
- CHMP1B (charged multivesicular body protein 1B)
- COQ10B (coenzyme Q10B)
- CREB5 (cAMP responsive element binding protein 5)
- CREM (cAMP responsive element modulator)
- CRISPLD2 (cysteine rich secretory protein LCCL domain containing 2)
- CSRNP1 (cysteine and serine rich nuclear protein 1)
- CTH (cystathionine gamma-lyase)
- CXCL8 (C-X-C motif chemokine ligand 8)
- CYCS (cytochrome c, somatic)
- DLC1 (DLC1 Rho GTPase activating protein)
- DNAJB5 (DnaJ heat shock protein family (Hsp40) member B5)
- DUSP4 (dual specificity phosphatase 4)
- DUSP5 (dual specificity phosphatase 5)
- DUSP8 (dual specificity phosphatase 8)
- DYRK3 (dual specificity tyrosine phosphorylation regulated kinase 3)
- EGR1 (early growth response 1)
- EGR2 (early growth response 2)
- EGR3 (early growth response 3)
- EIF4A3 (eukaryotic translation initiation factor 4A3)
- FAM131A (family with sequence similarity 131 member A)
- FILIP1L (filamin A interacting protein 1 like)
- FOSB (FosB proto-oncogene, AP-1 transcription factor subunit)
- FOSL1 (FOS like 1, AP-1 transcription factor subunit)
- FOSL2 (FOS like 2, AP-1 transcription factor subunit)
- FOXF1 (forkhead box F1)
- GEM (GTP binding protein overexpressed in skeletal muscle)
- GPR3 (G protein-coupled receptor 3)
- GPR4 (G protein-coupled receptor 4)
- GPRC5A (G protein-coupled receptor class C group 5 member A)
- HAS1 (hyaluronan synthase 1)
- HBEGF (heparin binding EGF like growth factor)
- HES4 (hes family bHLH transcription factor 4)
- HEYL (hes related family bHLH transcription factor with YRPW motif like)
- HOMER1 (homer scaffold protein 1)
- IDI1 (isopentenyl-diphosphate delta isomerase 1)
- IL6 (interleukin 6)
- ITPRIP (inositol 1,4,5-trisphosphate receptor interacting protein)
- JMJD6 (jumonji domain containing 6, arginine demethylase and lysine hydroxylase)
- JOSD1 (Josephin domain containing 1)
- KDM6B (lysine demethylase 6B)
- KLHL15 (kelch like family member 15)
- LATS2 (large tumor suppressor kinase 2)
- LRRC10B (leucine rich repeat containing 10B)
- MAFF (MAF bZIP transcription factor F)
- MAP10 (microtubule associated protein 10)
- MAPK1IP1L (mitogen-activated protein kinase 1 interacting protein 1 like)
- MAPRE1 (microtubule associated protein RP/EB family member 1)
- MAT2A (methionine adenosyltransferase 2A)
- MED18 (mediator complex subunit 18)
- MN1 (MN1 proto-oncogene, transcriptional regulator)
- MYADM (myeloid associated differentiation marker)
- NAF1 (nuclear assembly factor 1 ribonucleoprotein)
- NAP1L5 (nucleosome assembly protein 1 like 5)
- NDEL1 (nudE neurodevelopment protein 1 like 1)
- NFIL3 (nuclear factor, interleukin 3 regulated)
- NFKBID (NFKB inhibitor delta)
- NGF (nerve growth factor)
- NOCT (nocturnin)
- NR4A1 (nuclear receptor subfamily 4 group A member 1)
- NR4A2 (nuclear receptor subfamily 4 group A member 2)
- NUDT22 (nudix hydrolase 22)
- OXLD1 (oxidoreductase like domain containing 1)
- PDE4B (phosphodiesterase 4B)
- PDE4D (phosphodiesterase 4D)
- PDLIM3 (PDZ and LIM domain 3)
- PEX11B (peroxisomal biogenesis factor 11 beta)
- PLPP6 (phospholipid phosphatase 6)
- PPARGC1A (PPARG coactivator 1 alpha)
- PPP2CA (protein phosphatase 2 catalytic subunit alpha)
- PRKAR1A (protein kinase cAMP-dependent type I regulatory subunit alpha)
- PTGS2 (prostaglandin-endoperoxide synthase 2)
- PTP4A1 (protein tyrosine phosphatase 4A1)
- RAB20 (RAB20, member RAS oncogene family)
- RASIP1 (Ras interacting protein 1)
- RBKS (ribokinase)
- RBM24 (RNA binding motif protein 24)
- RCAN1 (regulator of calcineurin 1)
- RGS2 (regulator of G protein signaling 2)
- RNF122 (ring finger protein 122)
- S1PR3 (sphingosine-1-phosphate receptor 3)
- SELE (selectin E)
- SERPINE1 (serpin family E member 1)
- SH3BP5 (SH3 domain binding protein 5)
- SKIL (SKI like proto-oncogene)
- SLC19A2 (solute carrier family 19 member 2)
- SLC25A25 (solute carrier family 25 member 25)
- SLC2A3 (solute carrier family 2 member 3)
- SLC7A5 (solute carrier family 7 member 5)
- SOX17 (SRY-box transcription factor 17)
- SPTSSA (serine palmitoyltransferase small subunit A)
- SRF (serum response factor)
- SRGN (serglycin)
- STARD4 (StAR related lipid transfer domain containing 4)
- TAMALIN (trafficking regulator and scaffold protein tamalin)
- THBS1 (thrombospondin 1)
- TIPARP (TCDD inducible poly(ADP-ribose) polymerase)
- TMEM101 (transmembrane protein 101)
- TNFAIP6 (TNF alpha induced protein 6)
- TP53INP2 (tumor protein p53 inducible nuclear protein 2)
- TPM4 (tropomyosin 4)
- TRAFD1 (TRAF-type zinc finger domain containing 1)
- TSC22D2 (TSC22 domain family member 2)
- UAP1 (UDP-N-acetylglucosamine pyrophosphorylase 1)
- USP2 (ubiquitin specific peptidase 2)
- USP36 (ubiquitin specific peptidase 36)
- XKR8 (XK related 8)
- ZBTB21 (zinc finger and BTB domain containing 21)
- ZBTB3 (zinc finger and BTB domain containing 3)
- ZC3H12A (zinc finger CCCH-type containing 12A)
- ZNF212 (zinc finger protein 212)
- ZNF331 (zinc finger protein 331)

Transcription factor: NR4A3 (nuclear receptor subfamily 4 group A member 3)
